gastric emptying
Drosophila melanogaster, Gene Ontology annotations

The process in which the liquid and liquid-suspended solid contents of the stomach exit through the pylorus into the duodenum.

Identifier: GO:0035483
Parent terms: is a gastric motility
Aspect: biological process
Evidence codes: IMP mutant phenotype

Genes annotated directly (1):
- Bx (Beadex): involved in, IMP PMID:24566770
